Organism: Rattus norvegicus
Source: Gene Ontology annotations
Aspect: biological process
Evidence codes: IBA biological aspect of ancestor; IDA direct assay; IEA electronic annotation; IEP expression pattern; IMP mutant phenotype; ISO sequence orthology

Genes annotated directly (21):
- Hsp90ab1 (heat shock protein 90 alpha family class B member 1): involved in, IMP PMID:20980790; IEA
- Ep300 (EP300 lysine acetyltransferase): involved in, IMP PMID:23211718
- Prkd1 (protein kinase D1): involved in, IMP PMID:16648482; IMP PMID:25889640
- Hsp90aa1 (heat shock protein 90 alpha family class A member 1): involved in, IMP PMID:20980790; IEA
- Ogt (O-linked N-acetylglucosamine (GlcNAc) transferase): involved in, IMP PMID:23665912
- Map3k7 (mitogen activated protein kinase kinase kinase 7): involved in, IMP PMID:32971071; IMP PMID:34733837
- Hif1a (hypoxia inducible factor 1 subunit alpha): involved in, IEP PMID:22129453
- Prr16 (proline rich 16): involved in, IBA; ISO
- Ahr (aryl hydrocarbon receptor): involved in, ISO
- Mir222 (microRNA 222): involved in, IMP PMID:25863248
- Slc26a5 (solute carrier family 26 member 5): involved in, IDA PMID:12938672
- Atp7a (ATPase copper transporting alpha): involved in, IMP PMID:26722473
- Plcg1 (phospholipase C, gamma 1): involved in, IMP PMID:20537760
- Src (SRC proto-oncogene, non-receptor tyrosine kinase): involved in, IMP PMID:20537760
- Opcml (opioid binding protein/cell adhesion molecule-like): involved in, IDA PMID:22374746
- Edn1 (endothelin 1): involved in, IEA; ISO
- Kdm6a (lysine demethylase 6A): involved in, IMP PMID:31266808
- Rapgef3 (Rap guanine nucleotide exchange factor 3): involved in, IMP PMID:18323524
- Cdk4 (cyclin-dependent kinase 4): involved in, IMP PMID:12163013
- Smarca4 (SWI/SNF related BAF chromatin remodeling complex subunit ATPase 4): involved in, IMP PMID:26388265
- Mitf (melanocyte inducing transcription factor): involved in, IMP PMID:26388265

Genes annotated directly: acts upstream of or within, ISO (4):
Akt3 Rb1cc1 Ret Tp73

GO term: positive regulation of cell size
Any process that increases cell size.
Identifier: GO:0045793
Synonyms: up regulation of cell size; up-regulation of cell size; upregulation of cell size
Parent terms: is a regulation of cell size
